# asymmetric synapse

Organism: Homo sapiens
Source: Harmonizome dataset GO Cellular Component Annotations 2025
Set type: cellular component
Association: gene-cellular component associations from curated gene annotations
Measurement: association by literature curation

A type of synapse occurring between an axon and a dendritic spine or dendritic shaft. Asymmetric synapses, the most abundant synapse type in the central nervous system, involve axons that contain predominantly spherical vesicles and contain a thickened postsynaptic density. (Gene Ontology, GO_0032279)

Genes (132):
- ABI3 (ABI family member 3)
- ADCY8 (adenylate cyclase 8)
- ADD1 (adducin 1)
- ADD2 (adducin 2)
- ADD3 (adducin 3)
- ADGRA1 (adhesion G protein-coupled receptor A1)
- ADGRB1 (adhesion G protein-coupled receptor B1)
- AKAP5 (A-kinase anchoring protein 5)
- ARFGEF2 (ARF guanine nucleotide exchange factor 2)
- ARHGAP32 (Rho GTPase activating protein 32)
- ARHGAP44 (Rho GTPase activating protein 44)
- ARHGEF9 (Cdc42 guanine nucleotide exchange factor 9)
- CABP1 (calcium binding protein 1)
- CACNA1C (calcium voltage-gated channel subunit alpha1 C)
- CACNG5 (calcium voltage-gated channel auxiliary subunit gamma 5)
- CACNG8 (calcium voltage-gated channel auxiliary subunit gamma 8)
- CAMK1 (calcium/calmodulin dependent protein kinase I)
- CAMK2A (calcium/calmodulin dependent protein kinase II alpha)
- CAMK2B (calcium/calmodulin dependent protein kinase II beta)
- CAMK2D (calcium/calmodulin dependent protein kinase II delta)
- CAMK2G (calcium/calmodulin dependent protein kinase II gamma)
- CDK5 (cyclin dependent kinase 5)
- CDK5R1 (cyclin dependent kinase 5 regulatory subunit 1)
- CHRNA3 (cholinergic receptor nicotinic alpha 3 subunit)
- CNIH2 (cornichon family AMPA receptor auxiliary protein 2)
- CORIN (corin, serine peptidase)
- CPEB4 (cytoplasmic polyadenylation element binding protein 4)
- CRIPT (CXXC repeat containing interactor of PDZ3 domain)
- CTNND2 (catenin delta 2)
- DISC1 (DISC1 scaffold protein)
- DLG5 (discs large MAGUK scaffold protein 5)
- DNAJC6 (DnaJ heat shock protein family (Hsp40) member C6)
- DNM2 (dynamin 2)
- DNM3 (dynamin 3)
- DTNB (dystrobrevin beta)
- DTNBP1 (dystrobrevin binding protein 1)
- FABP5 (fatty acid binding protein 5)
- FAM81A (family with sequence similarity 81 member A)
- FMR1 (fragile X messenger ribonucleoprotein 1)
- FYN (FYN proto-oncogene, Src family tyrosine kinase)
- GAP43 (growth associated protein 43)
- GPER1 (G protein-coupled estrogen receptor 1)
- GPHN (gephyrin)
- GPRIN1 (G protein regulated inducer of neurite outgrowth 1)
- GRIA1 (glutamate ionotropic receptor AMPA type subunit 1)
- GRIA2 (glutamate ionotropic receptor AMPA type subunit 2)
- GRIN2A (glutamate ionotropic receptor NMDA type subunit 2A)
- GRIN2B (glutamate ionotropic receptor NMDA type subunit 2B)
- GRM7 (glutamate metabotropic receptor 7)
- HIP1R (huntingtin interacting protein 1 related)
- HOMER1 (homer scaffold protein 1)
- HOMER2 (homer scaffold protein 2)
- HOMER3 (homer scaffold protein 3)
- INPP4A (inositol polyphosphate-4-phosphatase type I A)
- INSYN1 (inhibitory synaptic factor 1)
- INSYN2A (inhibitory synaptic factor 2A)
- IQSEC3 (IQ motif and Sec7 domain ArfGEF 3)
- KALRN (kalirin RhoGEF kinase)
- LLGL1 (LLGL scribble cell polarity complex component 1)
- LRRC7 (leucine rich repeat containing 7)
- LZTS3 (leucine zipper tumor suppressor family member 3)
- MAGI2 (membrane associated guanylate kinase, WW and PDZ domain containing 2)
- MAPK8IP2 (mitogen-activated protein kinase 8 interacting protein 2)
- MPP2 (MAGUK p55 scaffold protein 2)
- MTMR2 (myotubularin related protein 2)
- NANOS1 (nanos C2HC-type zinc finger 1)
- NETO1 (neuropilin and tolloid like 1)
- NETO2 (neuropilin and tolloid like 2)
- NEURL1 (neuralized E3 ubiquitin protein ligase 1)
- NLGN1 (neuroligin 1)
- NLGN3 (neuroligin 3)
- NLGN4X (neuroligin 4 X-linked)
- NLGN4Y (neuroligin 4 Y-linked)
- NSMF (NMDA receptor synaptonuclear signaling and neuronal migration factor)
- NTRK2 (neurotrophic receptor tyrosine kinase 2)
- P2RY1 (purinergic receptor P2Y1)
- PDLIM5 (PDZ and LIM domain 5)
- PICK1 (protein interacting with PRKCA 1)
- PPP1R9A (protein phosphatase 1 regulatory subunit 9A)
- PPP1R9B (protein phosphatase 1 regulatory subunit 9B)
- PRNP (prion protein (Kanno blood group))
- PTK2B (protein tyrosine kinase 2 beta)
- RGS14 (regulator of G protein signaling 14)
- RHEB (Ras homolog, mTORC1 binding)
- RNF112 (ring finger protein 112)
- RPL12 (ribosomal protein L12)
- RPL14 (ribosomal protein L14)
- RPL30 (ribosomal protein L30)
- RPL38 (ribosomal protein L38)
- RPL7 (ribosomal protein L7)
- RPL8 (ribosomal protein L8)
- RPLP0 (ribosomal protein lateral stalk subunit P0)
- RPS13 (ribosomal protein S13)
- RPS14 (ribosomal protein S14)
- RPS18 (ribosomal protein S18)
- RPS19 (ribosomal protein S19)
- RPS25 (ribosomal protein S25)
- RPS27 (ribosomal protein S27)
- RPS3 (ribosomal protein S3)
- RTN1 (reticulon 1)
- RTN2 (reticulon 2)
- RTN3 (reticulon 3)
- RTN4 (reticulon 4)
- SAMD14 (sterile alpha motif domain containing 14)
- SCRIB (scribble planar cell polarity protein)
- SEMA4C (semaphorin 4C)
- SH2D5 (SH2 domain containing 5)
- SHANK1 (SH3 and multiple ankyrin repeat domains 1)
- SHANK2 (SH3 and multiple ankyrin repeat domains 2)
- SHANK3 (SH3 and multiple ankyrin repeat domains 3)
- SHISA6 (shisa family member 6)
- SHISA7 (shisa family member 7)
- SHISA8 (shisa family member 8)
- SHISA9 (shisa family member 9)
- SIGMAR1 (sigma receptor chaperone 1)
- SIPA1L1 (signal induced proliferation associated 1 like 1)
- SLC1A1 (solute carrier family 1 member 1)
- SLC4A8 (solute carrier family 4 member 8)
- SLC8A1 (solute carrier family 8 member A1)
- SLC8A2 (solute carrier family 8 member A2)
- SLC8A3 (solute carrier family 8 member A3)
- SPOCK1 (SPARC (osteonectin), cwcv and kazal like domains proteoglycan 1)
- SRCIN1 (SRC kinase signaling inhibitor 1)
- SRGAP2 (SLIT-ROBO Rho GTPase activating protein 2)
- STRN (striatin)
- SYNDIG1 (synapse differentiation inducing 1)
- SYT12 (synaptotagmin 12)
- TMEM108 (transmembrane protein 108)
- TSC2 (TSC complex subunit 2)
- USP50 (ubiquitin specific peptidase 50)
- USP8 (ubiquitin specific peptidase 8)
- ZDHHC2 (zDHHC palmitoyltransferase 2)

Link: http://amigo.geneontology.org/amigo/term/GO:0032279
